Organism: Mus musculus
Source: Mouse Genome Informatics, Mammalian Phenotype annotations of single-gene genotypes

Genes whose perturbation gives this phenotype (2):
- Aanat (arylalkylamine N-acetyltransferase): Aanat<rs216509331-A>/Aanat<rs216509331-A> PMID:3620949
- Asmt (acetylserotonin O-methyltransferase): Asmt<C57BL/6JJcl>/Asmt<C57BL/6JJcl> PMID:20308563

Phenotype: abnormal pineal gland melatonin secretion
anomaly in the production and/or release of a catecholamine hormone by the pineal body that controls behavior influenced by seasonal changes
Identifier: MP:0011729
Parent terms: is a abnormal pineal gland physiology
